# Hand Osteoarthritis

Organism: Homo sapiens
Source: Rat Genome Database disease ontology annotations
Evidence codes: IAGP association of genotype and phenotype

Shown not to apply (4):
- IL4R (interleukin 4 receptor): no association, IAGP PMID:20219689
- ESR2 (estrogen receptor 2): no association, IAGP PMID:19884274
- ESR1 (estrogen receptor 1): no association, IAGP PMID:19884274
- IL4 (interleukin 4): no association, IAGP PMID:20219689

Identifier: DOID:9005040
Synonyms: Degenerative joint disease of hand; Osteoarthritis - hand joint; Osteoarthrosis of hand
Parent terms: is a osteoarthritis
